Phenotype: muscle cell of metathoracic ventral oblique muscle 2
Species: Drosophila melanogaster
Database: FlyBase phenotype annotations (phenotypic class, or the anatomical structure affected)
Description: Any muscle cell (FBbt:00005074) that is part of some metathoracic ventral oblique muscle 2 (FBbt:00058402).
Identifier: FBbt:00000571
Synonyms: T3 vio2 cell; T3 VO2 cell
Parent terms: is a metathoracic ventral oblique muscle cell; is a muscle cell of ventral oblique muscle 2; part of metathoracic ventral oblique muscle 2

Genes whose perturbation gives this phenotype (1):
- insc (inscuteable): insc<3> PMID:7615665
